Organism: Homo sapiens
Source: Harmonizome dataset HPO Gene-Disease Associations
Set type: phenotype
Association: gene-phenotype associations by mapping disease genes to disease phenotypes
Measurement: association by data aggregation

Genes (43):
- COL9A2 (collagen type IX alpha 2 chain)
- STAT5B (signal transducer and activator of transcription 5B)
- SLC39A13 (solute carrier family 39 member 13)
- TBX6 (T-box transcription factor 6)
- GORAB (golgin, RAB6 interacting)
- RUNX2 (RUNX family transcription factor 2)
- IDS (iduronate 2-sulfatase)
- COL9A3 (collagen type IX alpha 3 chain)
- GLB1 (galactosidase beta 1)
- TRPV4 (transient receptor potential cation channel subfamily V member 4)
- RMRP (RNA component of mitochondrial RNA processing endoribonuclease)
- ADAMTS10 (ADAM metallopeptidase with thrombospondin type 1 motif 10)
- CTSA (cathepsin A)
- TBCE (tubulin folding cofactor E)
- ERCC4 (ERCC excision repair 4, endonuclease catalytic subunit)
- DLL3 (delta like canonical Notch ligand 3)
- COL10A1 (collagen type X alpha 1 chain)
- EVC (EvC ciliary complex subunit 1)
- GH1 (growth hormone 1)
- HOXD13 (homeobox D13)
- ATP8B1 (ATPase phospholipid transporting 8B1)
- COL1A1 (collagen type I alpha 1 chain)
- LBR (lamin B receptor)
- ATR (ATR checkpoint kinase)
- FLNB (filamin B)
- ACAN (aggrecan)
- PDE4D (phosphodiesterase 4D)
- DLX5 (distal-less homeobox 5)
- FGD1 (FYVE, RhoGEF and PH domain containing 1)
- ERCC6 (ERCC excision repair 6, chromatin remodeling factor)
- NIN (ninein)
- ALDH18A1 (aldehyde dehydrogenase 18 family member A1)
- FBN1 (fibrillin 1)
- PEX7 (peroxisomal biogenesis factor 7)
- CANT1 (calcium activated nucleotidase 1)
- B3GALT6 (beta-1,3-galactosyltransferase 6)
- RTTN (rotatin)
- PTH1R (parathyroid hormone 1 receptor)
- INPPL1 (inositol polyphosphate phosphatase like 1)
- COMP (cartilage oligomeric matrix protein)
- FAM111A (FAM111 trypsin like peptidase A)
- COL2A1 (collagen type II alpha 1 chain)
- COL1A2 (collagen type I alpha 2 chain)

Set: proportionate short stature
A kind of short stature in which different regions of the body are shortened to a comparable extent. (Human Phenotype Ontology, HP_0003508)
Link: http://compbio.charite.de/hpoweb/showterm?id=HP:0003508
